Organism: Homo sapiens
Source: Harmonizome dataset TISSUES Text-mining Tissue Protein Expression Evidence Scores
Set type: tissue
Association: protein-tissue associations from automated text-mining of biomedical literature
Measurement: association by text-mining

Genes (9):
- OXA1L (OXA1L mitochondrial inner membrane insertase)
- TWIST2 (twist family bHLH transcription factor 2)
- GREM2 (gremlin 2, DAN family BMP antagonist)
- RASA1 (RAS p21 protein activator 1)
- TWIST1 (twist family bHLH transcription factor 1)
- HBE1 (hemoglobin subunit epsilon 1)
- WT1 (WT1 transcription factor)
- ENDOG (endonuclease G)
- DIABLO (diablo IAP-binding mitochondrial protein)

Set: lung squamous cell carcinoma cell
